negative regulation of ryanodine-sensitive calcium-release channel activity
Mus musculus, Gene Ontology annotations

Any process that decreases the activity of a ryanodine-sensitive calcium-release channel. The ryanodine-sensitive calcium-release channel catalyzes the transmembrane transfer of a calcium ion by a channel that opens when a ryanodine class ligand has been bound by the channel complex or one of its constituent parts.

Identifier: GO:0060315
Parent terms: is a negative regulation of release of sequestered calcium ion into cytosol; is a regulation of ryanodine-sensitive calcium-release channel activity; is a negative regulation of calcium ion transmembrane transporter activity
Aspect: biological process
Evidence codes: IDA direct assay; ISO sequence orthology; ISS sequence or structural similarity

Genes annotated directly (3):
- Calm1 (calmodulin 1): involved in, ISS; ISO
- Calm2 (calmodulin 2): involved in, ISS; ISO
- Pkd2 (polycystin 2, transient receptor potential cation channel): acts upstream of or within, IDA PMID:17404231
